KIAA1551
Homo sapiens, miEAA, NPInter precursor

microRNAs (4):
hsa-mir-30c-1, hsa-mir-181c, hsa-mir-32, hsa-mir-181d
